# hyaluronan biosynthetic process

Organism: Sus scrofa
Source: Gene Ontology annotations
Aspect: biological process
Evidence codes: IBA biological aspect of ancestor; IEA electronic annotation; ISS sequence or structural similarity

The chemical reactions and pathways resulting in the formation of hyaluronan, the naturally occurring anionic form of hyaluronic acid. Hyaluronan is a type of non-sulfated glycosaminoglycan composed of the repeating disaccharide unit beta(1,4)-D-glucuronic acid-beta(1,3)-N-acetyl-D-glucosamine.

Genes annotated directly (4):
- ABCC5 (ATP binding cassette subfamily C member 5): involved in, IEA
- HAS1 (hyaluronan synthase 1): involved in, IBA; IEA
- HAS2 (hyaluronan synthase 2): involved in, IBA; IEA; ISS
- HAS3 (hyaluronan synthase 3): involved in, IEA

Identifier: GO:0030213
Synonyms: hyaluronan anabolism; hyaluronan biosynthesis; hyaluronan formation; hyaluronan synthesis
Parent terms: is a glycosaminoglycan biosynthetic process; is a hyaluronan metabolic process
